microRNA set: CUGGGAC
Species: Gallus gallus
Database: miEAA, miRBase Seed family mature

microRNAs (1):
- gga-miR-1683
